NUDCD3
Homo sapiens, Harmonizome dataset Pathway Commons Protein-Protein Interactions

NudC domain containing 3. The product of this gene functions to maintain the stability of dynein intermediate chain. Depletion of this gene product results in aggregation and degradation of dynein intermediate chain, mislocalization of the dynein complex from kinetochores, spindle microtubules, and spindle poles, and loss of gamma-tubulin from spindle poles. The protein localizes to the Golgi apparatus during interphase, and levels of the protein increase after the G1/S transition. [provided by RefSeq, Jul 2008] (NCBI Entrez Gene Database, 23386)

Link: http://www.ncbi.nlm.nih.gov/gene/23386
Set type: interacting protein
Association: protein-protein associations from low-throughput or high-throughput protein-protein interaction data
Measurement: association by data aggregation

Genes (178):
AAAS, AGO1, AGO2, AHSA1, ANKMY2, ARAF, AURKB, BAG2, BBS1, CACYBP, CALCR, CALD1, CARM1, CCDC117, CDC37, CDC37L1, CDK10, CDK11A, CDK4, CDK9, CEP97, CFAP52, CFLAR, CHORDC1, CHUK,
CLCN2, CNOT6, CNOT9, COPS2, COPS4, CRAT, CSNK1A1, CTCFL, CUL2, CUL3, DCUN1D1, DDB1, DET1, DNAJB6, DNM3, DYNC1H1, EFTUD2, EGFR, EGLN1, EIF2AK4, EIPR1, ENC1, ERBB2, ERCC2, FBH1,
FBXO24, FKBP4, FKBP5, FKBP8, FLII, GAN, GLMN, GNAZ, GNB1, GNB2, HCFC1, HCFC2, HDAC6, HK2, HNF4A, HSP90AA1, HSP90AB1, IFT122, IKBKG, ILK, IRS4, KBTBD6, KEAP1, KIFBP, KLHDC1,
KLHDC10, KLHDC2, KLHDC7B, KLHDC8A, KLHL1, KLHL10, KLHL11, KLHL13, KLHL15, KLHL22, KLHL23, KLHL25, KLHL26, KLHL29, KLHL32, KLHL33, KLHL34, KLHL35, KLHL36, KLHL38, KLHL4, KLHL6, KLHL9, LRRC40, MAD2L1,
MCM4, MCM5, MCM7, MCMBP, MLF1, MOS, MYLK2, NAT10, NHLRC1, NISCH, NLRP12, NOD1, NR3C1, NUDC, NUP205, OGA, PDCD2, PIWIL1, PIWIL4, PKN3, PLCE1, PNPLA2, POLR2E, POLR3A, PPP2R1A,
PPP5C, PRAME, PRPF8, PRR14L, PTGES3, PYGL, QRICH1, RAB3GAP2, RAD54L2, RADX, RAF1, RAG1, RGS11, RPAP3, SACK1H, SCRIB, SETDB1, SF3B3, SIM2, SKP2, SNF8, SNRNP200, SORT1, SSBP1, STUB1,
SUGT1, TAB1, TAB2, TDRD9, TEDC1, TET3, TFDP3, TFIP11, TIMCC, TOMM34, TRIM17, TTC4, TTC9C, TUBA1A, UBC, UBE2I, UBE4B, UNC45A, URI1, USP11, USP18, USP19, USP49, USP7, WSB2,
ZBED4, ZMYM4, ZMYM6
